Organism: Homo sapiens
Source: DGIdb

Targets (4):
- KIR2DL3 (killer cell immunoglobulin like receptor, two Ig domains and long cytoplasmic tail 3): inhibitor; ChEMBL, TTD
- KIR2DL1 (killer cell immunoglobulin like receptor, two Ig domains and long cytoplasmic tail 1): inhibitor; ChEMBL, TTD
- GEM (GTP binding protein overexpressed in skeletal muscle): TTD
- KIR2DL2 (killer cell immunoglobulin like receptor, two Ig domains and long cytoplasmic tail 2): inhibitor; ChEMBL, TTD

Compound: LIRILUMAB
